Organism: Gallus gallus
Source: Gene Ontology annotations
Aspect: molecular function
Evidence codes: IEA electronic annotation

Genes annotated directly (3):
- DTYMK: enables, IEA
- A0A8V0XCV0: enables, IEA
- CMPK2: enables, IEA

GO term: dTMP kinase activity
Catalysis of the reaction: dTMP + ATP = dTDP + ADP.
Identifier: GO:0004798
Synonyms: thymidylate kinase activity
Parent terms: is a deoxynucleoside phosphate kinase activity, ATP as phosphate donor
